Gene set: MP_ABSENT_TAIL
Species: Mus musculus
Database: MSigDB 2026.2.Mm, Mammalian Phenotype Ontology
Description: completely lacking the appendage at the caudal end of the vertebral column
Exact source: MP:0003456

Members (11):
- Cyp26a1 (cytochrome P450, family 26, subfamily a, polypeptide 1)
- Gdf11 (growth differentiation factor 11)
- Msgn1 (mesogenin 1)
- Nog (noggin)
- Noto (notochord homeobox)
- Pcsk5 (proprotein convertase subtilisin/kexin type 5)
- Ptk7 (PTK7 protein tyrosine kinase 7)
- Rpl38 (ribosomal protein L38)
- Sp8 (trans-acting transcription factor 8)
- T (brachyury, T-box transcription factor T)
- Wnt3a (WNT family member 3A)
